cohesin unloader activity
Candida dubliniensis CD36, Gene Ontology annotations

Facilitating a conformational change to unload a cohesin complex from sister chromatids.

Identifier: GO:0140670
Synonyms: cohesin unloading activity
Parent terms: is a catalytic activity, acting on DNA
Aspect: molecular function
Evidence codes: IEA electronic annotation

Genes annotated directly (1):
- PDS5 (Pds5p): enables, IEA
